Set: cellular response to starvation
Species: Homo sapiens
Database: Harmonizome dataset GO Biological Process Annotations 2023
Description: Any process that results in a change in state or activity of a cell (in terms of movement, secretion, enzyme production, gene expression, etc.) as a result of deprivation of nourishment. (Gene Ontology, GO_0009267)
Link: http://amigo.geneontology.org/amigo/term/GO_0009267
Set type: biological process
Association: gene-biological process associations from curated gene annotations
Measurement: association by literature curation

Genes (127):
- AKR1C3 (aldo-keto reductase family 1 member C3)
- ALB (albumin)
- AOC1 (amine oxidase copper containing 1)
- ASNS (asparagine synthetase (glutamine-hydrolyzing))
- ATF4 (activating transcription factor 4)
- ATG14 (autophagy related 14)
- ATG5 (autophagy related 5)
- ATG7 (autophagy related 7)
- BECN1 (beclin 1)
- BECN2 (beclin 2)
- BHLHA15 (basic helix-loop-helix family member a15)
- BMPR2 (bone morphogenetic protein receptor type 2)
- CARTPT (CART prepropeptide)
- CDKN1A (cyclin dependent kinase inhibitor 1A)
- CLEC16A (C-type lectin domain containing 16A)
- CPEB4 (cytoplasmic polyadenylation element binding protein 4)
- DAP (death associated protein)
- DAPL1 (death associated protein like 1)
- DEPDC5 (DEP domain containing 5, GATOR1 subcomplex subunit)
- EHMT2 (euchromatic histone lysine methyltransferase 2)
- EIF2AK2 (eukaryotic translation initiation factor 2 alpha kinase 2)
- EIF2AK3 (eukaryotic translation initiation factor 2 alpha kinase 3)
- EIF2AK4 (eukaryotic translation initiation factor 2 alpha kinase 4)
- EIF2S1 (eukaryotic translation initiation factor 2 subunit alpha)
- ELAPOR1 (endosome-lysosome associated apoptosis and autophagy regulator 1)
- FADS1 (fatty acid desaturase 1)
- FAS (Fas cell surface death receptor)
- FLCN (folliculin)
- FNIP1 (folliculin interacting protein 1)
- FOXO1 (forkhead box O1)
- FOXO3 (forkhead box O3)
- GABARAP (GABA type A receptor-associated protein)
- GABARAPL1 (GABA type A receptor associated protein like 1)
- GABARAPL2 (GABA type A receptor associated protein like 2)
- GABARAPL3 (GABA type A receptor associated protein like 3 (pseudogene))
- GAS2L1 (growth arrest specific 2 like 1)
- GCGR (glucagon receptor)
- GCN1 (GCN1 activator of EIF2AK4)
- HNRNPA1 (heterogeneous nuclear ribonucleoprotein A1)
- HSPA5 (heat shock protein family A (Hsp70) member 5)
- HSPA8 (heat shock protein family A (Hsp70) member 8)
- IFI16 (interferon gamma inducible protein 16)
- IMPACT (impact RWD domain protein)
- INHBB (inhibin subunit beta B)
- ITFG2 (integrin alpha FG-GAP repeat containing 2)
- JMY (junction mediating and regulatory protein, p53 cofactor)
- KAT5 (lysine acetyltransferase 5)
- KICS2 (KICSTOR subunit 2)
- KLF10 (KLF transcription factor 10)
- KPTN (kaptin, actin binding protein)
- LAMP2 (lysosome associated membrane protein 2)
- LARS1 (leucyl-tRNA synthetase 1)
- LRRK2 (leucine rich repeat kinase 2)
- MAP1LC3A (microtubule associated protein 1 light chain 3 alpha)
- MAP1LC3B (microtubule associated protein 1 light chain 3 beta)
- MAP1LC3B2 (microtubule associated protein 1 light chain 3 beta 2)
- MAP1LC3C (microtubule associated protein 1 light chain 3 gamma)
- MAP3K5 (mitogen-activated protein kinase kinase kinase 5)
- MAPK1 (mitogen-activated protein kinase 1)
- MAPK3 (mitogen-activated protein kinase 3)
- MAPK8 (mitogen-activated protein kinase 8)
- MFSD2A (MFSD2 lysolipid transporter A, lysophospholipid)
- MIOS (meiosis regulator for oocyte development)
- MTMR3 (myotubularin related protein 3)
- MTOR (mechanistic target of rapamycin kinase)
- MYBBP1A (MYB binding protein 1a)
- NPRL2 (NPR2 like, GATOR1 complex subunit)
- NPRL3 (NPR3 like, GATOR1 complex subunit)
- NUAK1 (NUAK family kinase 1)
- NUAK2 (NUAK family kinase 2)
- NUPR2 (nuclear protein 2, transcriptional regulator)
- PCSK9 (proprotein convertase subtilisin/kexin type 9)
- PDK4 (pyruvate dehydrogenase kinase 4)
- PICK1 (protein interacting with PRKCA 1)
- PIK3C3 (phosphatidylinositol 3-kinase catalytic subunit type 3)
- PIK3R4 (phosphoinositide-3-kinase regulatory subunit 4)
- PLIN2 (perilipin 2)
- PLIN3 (perilipin 3)
- PMAIP1 (phorbol-12-myristate-13-acetate-induced protein 1)
- PPARA (peroxisome proliferator activated receptor alpha)
- PRKAA1 (protein kinase AMP-activated catalytic subunit alpha 1)
- PRKAA2 (protein kinase AMP-activated catalytic subunit alpha 2)
- PRKD1 (protein kinase D1)
- RALB (RAS like proto-oncogene B)
- RIPOR1 (RHO family interacting cell polarization regulator 1)
- RNF152 (ring finger protein 152)
- RPTOR (regulatory associated protein of MTOR complex 1)
- RRAGA (Ras related GTP binding A)
- RRAGB (Ras related GTP binding B)
- RRAGC (Ras related GTP binding C)
- RRAGD (Ras related GTP binding D)
- RRP8 (ribosomal RNA processing 8)
- SAMTOR (S-adenosylmethionine sensor upstream of mTORC1)
- SEH1L (SEH1 like nucleoporin)
- SESN1 (sestrin 1)
- SESN2 (sestrin 2)
- SESN3 (sestrin 3)
- SFRP1 (secreted frizzled related protein 1)
- SH3GLB1 (SH3 domain containing GRB2 like, endophilin B1)
- SIRT1 (sirtuin 1)
- SREBF1 (sterol regulatory element binding transcription factor 1)
- SREBF2 (sterol regulatory element binding transcription factor 2)
- STK24 (serine/threonine kinase 24)
- STK26 (serine/threonine kinase 26)
- SUV39H1 (SUV39H1 histone lysine methyltransferase)
- SZT2 (SZT2 subunit of KICSTOR complex)
- TBL2 (transducin beta like 2)
- TFEB (transcription factor EB)
- TP53 (tumor protein p53)
- TSSK1B (testis specific serine kinase 1B)
- TSSK2 (testis specific serine kinase 2)
- TSSK3 (testis specific serine kinase 3)
- TSSK6 (testis specific serine kinase 6)
- TTC5 (tetratricopeptide repeat domain 5)
- USP33 (ubiquitin specific peptidase 33)
- VPS41 (VPS41 subunit of HOPS complex)
- WDR24 (WD repeat domain 24)
- WDR45 (WD repeat domain 45)
- WDR45B (WD repeat domain 45B)
- WDR59 (WD repeat domain 59)
- WIPI1 (WD repeat domain, phosphoinositide interacting 1)
- WIPI2 (WD repeat domain, phosphoinositide interacting 2)
- WRN (WRN RecQ like helicase)
- XBP1 (X-box binding protein 1)
- XPR1 (xenotropic and polytropic retrovirus receptor 1)
- ZC3H12A (zinc finger CCCH-type containing 12A)
- ZFYVE1 (zinc finger FYVE-type containing 1)
